lipofuscinosis
Mus musculus, Mouse Genome Informatics, Mammalian Phenotype annotations of single-gene genotypes

accumulation of intracellular autofluorescent material, in the form of brownish fatty pigment, in lysosomes as a normal part of senescence or aging

Identifier: MP:0008842
Parent terms: is a pigmentation phenotype

Genes whose perturbation gives this phenotype (22):
- Ccl2 (C-C motif chemokine ligand 2): Ccl2<tm1Rol>/Ccl2<tm1Rol> PMID:14566334
- Ccr2 (C-C motif chemokine receptor 2): Ccr2<tm1Mae>/Ccr2<tm1Mae> PMID:14566334
- Atp13a2 (ATPase type 13A2): Atp13a2<tm1Pjsch>/Atp13a2<tm1Pjsch> PMID:23393156; Atp13a2<tm1.2Wtd>/Atp13a2<tm1.2Wtd> PMID:25855184
- Fuca1 (fucosidase, alpha-L- 1, tissue): Fuca1<tm1Tlub>/Fuca1<tm1Tlub> PMID:27491075
- Ppargc1a (peroxisome proliferative activated receptor, gamma, coactivator 1 alpha): Ppargc1a<tm1Brsp>/Ppargc1a<+> PMID:29925537
- Gba1 (glucosylceramidase beta 1): Gba1<tm1Rlp>/Gba1<tm1Rlp> PMID:11994410
- Vps35 (VPS35 retromer complex component): Vps35<tm1.1Mjff>/Vps35<tm1.1Mjff> PMID:33745227
- Tmem135 (transmembrane protein 135): Tmem135<fun025>/Tmem135<fun025> PMID:27863209
- Lrrk2 (leucine-rich repeat kinase 2): Lrrk2<tm2.1Shn>/Lrrk2<tm2.1Shn> PMID:20457918; Lrrk2<tm1.2Npa>/Lrrk2<tm1.2Npa> PMID:21828077; Lrrk2<tm2.1Npa>/Lrrk2<tm2.1Npa> PMID:21828077
- Cmya5 (cardiomyopathy associated 5): Cmya5<tm1Cap>/Cmya5<tm1Cap> PMID:34037836
- Slc6a8 (solute carrier family 6 (neurotransmitter transporter, creatine), member 8): Slc6a8<tm1.2Lbar>/Y PMID:27466184
- Glmp (glycosylated lysosomal membrane protein): Glmp<Gt(P084H04)Wrst>/Glmp<Gt(P084H04)Wrst> PMID:24487409
- Ppt1 (palmitoyl-protein thioesterase 1): Ppt1<tm1.1Dprc>/Ppt1<tm1.1Dprc> PMID:25205113
- Abca4 (ATP-binding cassette, sub-family A member 4): Abca4<tm2.1Kpal>/Abca4<tm2.1Kpal> PMID:25712131
- Bsp (black spleen): Bsp/Bsp PMID:7117836; Bsp/Bsp<+> PMID:7117836
- Sirt7 (sirtuin 7): Sirt7<tm1Evbo>/Sirt7<tm1Evbo> PMID:18239138
- Wdr45 (WD repeat domain 45): Wdr45<em1Wrst>/Wdr45<em1Wrst> PMID:34043061; Wdr45<em1Wrst>/Y PMID:34043061
- Grn (granulin): Grn<tm1Blrl>/Grn<tm1Blrl> PMID:22062772; Grn<tm2.1Far>/Grn<tm2.1Far> PMID:29511098
- Gt(ROSA)26Sor (gene trap ROSA 26, Philippe Soriano): Gt(ROSA)26Sor<tm1(SRF/VP16)Antu>/Gt(ROSA)26Sor<+> PMID:21552476; Gt(ROSA)26Sor<tm1(SRF/VP16)Antu>/Gt(ROSA)26Sor<tm1(SRF/VP16)Antu> PMID:21552476
- Cers1 (ceramide synthase 1): Cers1<fln>/Cers1<fln> PMID:21625621; Cers1<tm1.1Kwi>/Cers1<tm1.1Kwi> PMID:23074226
- Nhlrc1 (NHL repeat containing 1): Nhlrc1<tm1.2Geno>/Nhlrc1<tm1.2Geno> PMID:22186026
- Ppt2 (palmitoyl-protein thioesterase 2): Ppt2<tm1Hof>/Ppt2<tm1Hof> PMID:14528005
